NCBP2AS2 (Homo sapiens): relations recorded in curated interaction databases

NCBP2AS2 interacts with ARF4 (BioGRID) [PMID 35844135]; ARF5 (BioGRID) [PMID 35844135]; ARL1 (BioGRID) [PMID 35844135]; ARL10 (BioGRID) [PMID 35844135]; ARL11 (BioGRID) [PMID 35844135]; ARL16 (BioGRID) [PMID 35844135]; ARL3 (BioGRID) [PMID 35844135]; ARL4C (BioGRID) [PMID 35844135]; ARL4D (BioGRID) [PMID 35844135]; CDK2 (BioGRID) [PMID 21319273]; COQ8A (IntAct) [PMID 32814053]; COX20 (IntAct/BioGRID) [PMID 32296183]; H4C1 (BioGRID) [PMID 30804502]; H4C11 (BioGRID) [PMID 30804502]; H4C12 (BioGRID) [PMID 30804502]; H4C13 (BioGRID) [PMID 30804502]; H4C14 (BioGRID) [PMID 30804502]; H4C15 (BioGRID) [PMID 30804502]; H4C16 (BioGRID) [PMID 30804502]; H4C2 (BioGRID) [PMID 30804502]; H4C3 (BioGRID) [PMID 30804502]; H4C4 (BioGRID) [PMID 30804502]; H4C5 (BioGRID) [PMID 30804502]; H4C6 (BioGRID) [PMID 30804502]; H4C8 (BioGRID) [PMID 30804502].
NCBP2AS2 interacts with H4C9 (BioGRID) [PMID 30804502]; KRAS (IntAct/BioGRID) [PMID 26496610]; LAMP2 (IntAct) [PMID 32814053]; NCBP2 (IntAct/BioGRID) [PMID 26496610]; PPP2R3C (IntAct/BioGRID) [PMID 26496610]; RBM8A (IntAct/BioGRID) [PMID 26496610]; RHBDD2 (IntAct/BioGRID) [PMID 32296183]; SAR1A (BioGRID) [PMID 35844135]; SAR1B (BioGRID) [PMID 35844135]; SH3GLB1 (IntAct) [PMID 32814053]; TRIM23 (BioGRID) [PMID 35844135]; ZRANB1 (BioGRID) [PMID 35944360].